Organism: Candida dubliniensis CD36
Source: Gene Ontology annotations
Aspect: molecular function
Evidence codes: IEA electronic annotation

Genes annotated directly (3):
- CD36_10560 (microtubule-binding protein): enables, IEA
- CD36_30910 (TFIIH/NER complex subunit): enables, IEA
- CD36_46680 (cohesin-loading factor complex subunit): enables, IEA

GO term: ATPase activator activity
Binds to and increases the activity of an ATP hydrolysis activity.
Identifier: GO:0001671
Synonyms: ATPase stimulator activity
Parent terms: is a molecular function activator activity
